# RO7185876

Organism: Homo sapiens
Source: Probes & Drugs

Targets (8):
- APH1A (aph-1A gamma-secretase subunit): cellular pActivity 8.55
- APH1B (aph-1B gamma-secretase subunit): cellular pActivity 8.55
- KCNH2 (potassium voltage-gated channel subfamily H member 2): biochemical pActivity 5.85
- NCSTN (nicastrin): cellular pActivity 8.55
- NOTCH1 (notch receptor 1): cellular pActivity 8.7
- PSEN1 (presenilin 1): cellular pActivity 8.55
- PSEN2 (presenilin 2): cellular pActivity 8.55
- PSENEN (presenilin enhancer, gamma-secretase subunit): cellular pActivity 8.55
